MEIS3 (Homo sapiens): relations recorded in curated interaction databases

MEIS3 interacts with APEX1 (BioGRID) [PMID 28986522]; ATXN1L (IntAct/BioGRID) [PMID 32296183]; CCDC116 (IntAct/BioGRID) [PMID 32296183]; ENKD1 (IntAct/BioGRID) [PMID 32296183]; FAM110A (IntAct/BioGRID) [PMID 32296183]; FAM110B (IntAct/BioGRID) [PMID 32296183]; FAM161B (IntAct/BioGRID) [PMID 32296183]; FAM90A1 (IntAct/BioGRID) [PMID 32296183]; HGS (IntAct/BioGRID) [PMID 32296183]; HNRNPL (BioGRID) [PMID 28611215]; HOXA13 (HPRD) [PMID 15617687]; INTS4 (IntAct/BioGRID) [PMID 32296183]; LENG1 (IntAct/BioGRID) [PMID 32296183]; LMO3 (IntAct/BioGRID) [PMID 32296183]; MBD3 (IntAct/BioGRID) [PMID 32296183]; MEIS2 (BioGRID) [PMID 26186194, 28514442]; PBX4 (BioGRID) [PMID 33961781]; PIP4K2A (IntAct/BioGRID) [PMID 32296183]; PRPF31 (IntAct/BioGRID) [PMID 32296183]; PSORS1C2 (IntAct/BioGRID) [PMID 32296183]; SUOX (IntAct/BioGRID) [PMID 32296183]; TCL1B (IntAct/BioGRID) [PMID 32296183]; TLE5 (IntAct/BioGRID) [PMID 32296183]; TRAF3IP1 (IntAct) [PMID 31413325]; TSGA10IP (IntAct/BioGRID) [PMID 32296183].
MEIS3 interacts with VEZF1 (IntAct/BioGRID) [PMID 32296183]; ZNF417 (IntAct/BioGRID) [PMID 32296183].